# retinol metabolic pathway

Organism: Rattus norvegicus
Source: Rat Genome Database Pathway Ontology annotations
Evidence codes: IDA direct assay; IEA electronic annotation; ISO sequence orthology; TAS traceable author statement

Those reactions involving retinol, a fat-soluble vitamin that is the dietary form of vitamin A and is important for bone growth and in vision. Precursors of retinol such as carotenoid or retinyl esters are derived from diet and are converted to retinal and retinol, respectively.

Genes annotated directly (11):
- Abca1 (ATP binding cassette subfamily A member 1): ISO PMID:21718801
- Akr1b10 (aldo-keto reductase family 1 member B10): IDA PMID:20709016; ISO PMID:16970545
- Aldh1a2 (aldehyde dehydrogenase 1 family, member A2): IDA PMID:12547725; IEA from KEGG; ISO from SMPDB
- Bco1 (beta-carotene oxygenase 1): TAS PMID:21718801; IEA from KEGG; ISO from SMPDB; 1 more
- Cd36 (CD36 molecule): ISO PMID:21718801
- Lrat (lecithin retinol acyltransferase): TAS PMID:21718801; IEA from KEGG; ISO from SMPDB
- Plb1 (phospholipase B1): IDA PMID:8117729; TAS PMID:21718801
- Pnlip (pancreatic lipase): TAS PMID:21718801
- Pnliprp2 (pancreatic lipase related protein 2): ISO PMID:21718801
- Rbp2 (retinol binding protein 2): ISO PMID:21718801
- Scarb1 (scavenger receptor class B, member 1): ISO PMID:21718801

Genes annotated directly: IEA from KEGG; ISO from SMPDB (16):
- Dhrs4 (dehydrogenase/reductase 4)
- Cyp26a1 (cytochrome P450, family 26, subfamily a, polypeptide 1)
- Rdh8 (retinol dehydrogenase 8)
- Rdh11 (retinol dehydrogenase 11)
- Retsat (retinol saturase)
- Ugt1a1 (UDP glucuronosyltransferase family 1 member A1)
- Rpe65 (retinoid isomerohydrolase RPE65)
- Cyp3a9 (cytochrome P450, family 3, subfamily a, polypeptide 9)
- Cyp3a18 (cytochrome P450, family 3, subfamily a, polypeptide 18)
- Pnpla4 (patatin like domain 4, phospholipase and triacylglycerol lipase)
- Dhrs3 (dehydrogenase/reductase 3)
- Dgat1 (diacylglycerol O-acyltransferase 1)
- Rdh12 (retinol dehydrogenase 12)
- Cyp2a3 (cytochrome P450, family 2, subfamily a, polypeptide 3)
- Dhrs9 (dehydrogenase/reductase 9)
- Cyp2b3 (cytochrome P450, family 2, subfamily b, polypeptide 3)

Genes annotated directly: IEA from KEGG (42):
Adh4, Adh5, Adh6, Adh7, Awat2, Cyp1a1, Cyp1a2, Cyp26b1, Cyp26c1, Cyp2a1, Cyp2a2, Cyp2b1, Cyp2b12, Cyp2b2, Cyp2b21, Cyp2c11, Cyp2c12, Cyp2c13, Cyp2c22, Cyp2c23, Cyp2c7, Cyp3a2, Cyp3a23-3a1, Cyp4a1, Cyp4a2,
Cyp4a3, Cyp4a8, Rdh10, Rdh5, Rdh7, Ugt1a2, Ugt1a3, Ugt1a5, Ugt1a6a, Ugt1a7c, Ugt1a8, Ugt1a9, Ugt2a1, Ugt2a3, Ugt2b, Ugt2b1, Ugt2b37

Genes annotated directly: ISO from SMPDB (13):
Aldh1a1 Awat1 Dnajb11 Erp29 Hsp90b1 Hspa5 Hyou1 Pdia2 Pdia4 Pdia6 Ppib Rdh16 Sdf2l1

Identifier: PW:0000141
Parent terms: is a retinoid metabolic pathway
